GO term: nuclear receptor-mediated glucocorticoid signaling pathway
Species: Canis lupus familiaris
Database: Gene Ontology annotations
Description: A nuclear receptor-mediated signaling pathway initiated by a glucocorticoid binding to an intracellular receptor of the nuclear receptor protein family, and ending with regulation of a downstream cellular process, e.g. transcription.
Identifier: GO:0042921
Synonyms: intracellular glucocorticoid receptor signaling pathway
Parent terms: is a nuclear receptor-mediated corticosteroid signaling pathway
Aspect: biological process
Evidence codes: IEA electronic annotation

Genes annotated directly (2):
- NEDD4 (NEDD4 E3 ubiquitin protein ligase): involved in, IEA
- NR3C1 (nuclear receptor subfamily 3 group C member 1): involved in, IEA
